Set: Midline group of the dorsal thalamus
Species: Mus musculus (genes given as human orthologs)
Database: Harmonizome dataset Allen Brain Atlas Adult Mouse Brain Tissue Gene Expression Profiles
Set type: tissue
Association: gene-tissue associations by differential expression of gene across tissues
Measurement: gene expression by in situ hybridization

High expression (463):
ADGRD1, FANCI, DOP1A, CRB1, SNX31, TSPAN4, ATOSB, FAM20A, GSTK1, ATAD5, MCUB, PMVK, TOX, POLK, IBSP, VAV2, CHST10, GPC1, TOX3, SNUPN, L1CAM, LAMC3, CTNNBIP1, NECAB1, CYTH2,
CHRNA9, FMO2, AKR7A2, CACNG4, PLXDC2, REST, RREB1, TBCK, SHC1, TLN2, GPR153, RSBN1L, LRFN5, GBX2, INSRR, DDAH1, RDH14, C1orf54, ZNF423, IZUMO3, CA9, STARD6, EPHA1, OPRM1, DYNC1LI1,
MAN2B2, DLGAP5, ZNF706, C4orf50, NPR1, CACNA1G, UCN3, P2RY1, MAOB, SLC29A1, CCR10, NPBWR1, GPR151, UNC80, SNX29, OXR1, APOA5, LEFTY2, TERF2, EPB41L4B, SNX33, WDR4, CHRNB2, CACNB2, EXOC1,
SUCO, PAXX, MUSK, GSTM2, AMIGO2, FLNB, UQCC2, AXIN2, ILK, OXSR1, CHKA, AGFG1, LY96, LRRC36, CNTNAP3, KIF9, ZMYM6, CFAP126, PIWIL4, TIMP3, RAB3C, CNTN4, CFAP95, CFAP43, EPGN,
PGLYRP3, PALM2AKAP2, CDHR4, FUT7, LRRC3B, NPB, FZD7, CEP112, KRT71, KRIT1, CALB2, FHOD3, FAM217B, PTP4A3, NXPH1, LAPTM5, GALNT5, RFLNB, PRKCH, GRIN2D, TMEM150A, SH3BGRL, TM9SF1, MVD, METTL27,
CNMD, POSTN, SOX2, CENPI, TECTA, MLST8, AP2A2, GTF2IRD1, SFR1, TMEM150C, CLEC1B, WFIKKN2, HJV, XIRP1, SCN3A, PRKCQ, MON1B, EPB41L4A, ID4, ATP10A, SUB1, PCDHA11, PCDHA3, RGS11, HPSE2,
CHRNA3, IL4R, CFAP157, SMIM5, CTNNB1, CACNA1B, NEK7, MORN4, SLC25A13, INPP4B, RCN1, GPR4, SPMIP10, PPIL6, SLC17A6, FAM185A, MICOS13, INSL6, DNAH12, NTNG1, DKK2, EEF1D, PRELID1, ZMYND15, PNP,
GALNT2, ARVCF, THBS2, C14orf39, EID1, TMEM8B, ARHGEF40, SNTB1, SLC39A12, UBE2E3, SLC5A9, NUDT2, IDH2, ODAD2, TTC29, ARHGAP6, BLOC1S2, DPYSL5, ZNF384, HRH3, LRTM2, BTNL9, CDH2, ZFR2, MUC15,
CYLD, VRK1, SNX10, CTDP1, HSD17B14, CFAP54, MYD88, ZAP70, DIXDC1, SERPINB4, MAPT, NID2, CFAP70, HOATZ, KPNA2, DCTN1, IRX4, IL15RA, ATG4A, ATG5, SLC51B, CCDC136, MRPS28, ERO1B, MAPK8,
SLITRK6, TEKT1, MZF1, CEP152, RASL11A, CLYBL, TMEM236, KCNMB1, CLEC4G, GJD4, TAF1, STX3, CPSF1, SMNDC1, AFP, MIMS2, ROBO1, JADE3, ZMAT4, MGAT5B, MIA, STOML3, DNAH6, TM4SF20, INPP5A,
DALRD3, SMAD5, KLHDC8B, SLF1, ODF1, TDRD7, ANAPC7, COL12A1, GBX1, TRPV2, ENKUR, GAP43, PARP4, PCDHA10, DSG2, SPEF2, HACL2, OR2AG1, PIGV, FAM161A, HACD4, ZNF565, GCK, CFAP161, GSS,
HUS1B, SLC13A2, CDAN1, POLA1, TRAIP, NWD2, FAM151B, QPCTL, KCNC2, CREG1, C17orf75, PPP1R3D, ZCCHC18, DNAAF3, TTC5, KREMEN1, GRM2, SPAG16, SGIP1, GRID2IP, JAM2, ADRA2B, CBLN4, PGGT1B, GCKR,
PAPPA2, INTS3, CD72, WDR47, CWH43, METTL8, EXOC3, AKNA, CLEC18B, BRD7, HEMGN, MGAT4A, ACSL3, DNALI1, NEK1, KCNJ12, CNN2, TP53I13, ZBTB10, ANO1, TRPS1, PRPF4, TRAPPC14, HDX, KCNS2,
MIF4GD, TMPO, KCTD10, AMD1, GUSB, STUM, C5, ADGRA1, SERPINI2, TCF7L2, PLK4, GLI2, DENND1B, TM7SF3, USP18, PRDX4, SLC45A2, GDPD2, NDST1, AK7, ZNF689, TTLL8, DNAJB9, TSKU, MMGT1,
FAM53C, CAPN10, EEF2KMT, RGMA, PTPN3, RIPOR2, SLC35B1, DYNLT4, PLCE1, UNC45A, PRSS36, NLRC5, DENND1A, STAU2, ATP11A, TMEM107, TNFSF8, KLK14, KLKB1, TMEM131, ANKUB1, PTPN4, PABPN1, LRP1B, ECT2,
LYPD6, TGFB1I1, DNAH9, NOTCH4, C20orf173, ZFX, C10orf53, HEXD, CD3D, AMOTL1, ACSM2A, RETREG1, TRAF3IP2, MAP3K6, PDE6H, NTRK1, CDH24, NECAB3, NPEPPS, GGNBP2, C2CD5, SLC24A3, SYT10, AGBL3, PRKG2,
MAOA, BCL2A1, RBFOX1, TMOD3, EFCAB9, ZC3H12C, MORF4L1, CASD1, AKR1E2, TMEM164, IGSF5, RAC2, DNAI4, DRC11, RPL10, MICAL3, RDH11, CCNC, CSRP2, TEX9, MAPK15, DMXL1, ARMC3, MED12L, ADAM29,
TMEM87B, PTBP1, CR2, GSTO1, CGREF1, PCDHA4, RORB, LRRC46, IL18RAP, LEF1, ZBBX, LARGE2, CFAP141, MTNAP1, ARL4A, UBL4B, FIGN, GPAT2, GABBR2, FASN, ENDOU, SRP72, ZFP57, ADAM21, LAMA5,
EIF4E2, TMEM41A, SLC17A8, PGLS, OXT, TTC27, DNAH2, CABCOCO1, RSPH14, GNL3L, GALR1, BTNL2, PRPF6

Low expression (415):
FANCA, FOXRED2, C2orf80, ASGR1, SPATA21, SIGMAR1, CD22, ZBTB18, BCL7B, DEF6, CYTH4, MAPK14, IPMK, FCRL1, WDR73, NNMT, FUT1, TOMM40, NUFIP2, MANEA, KLHL31, HAPLN1, DMGDH, TASL, HEATR5A,
TAMM41, FILIP1L, RBM46, HYAL2, TAS1R2, ITPRIP, DIO3, TTC9B, TMEM101, RPTN, IGHMBP2, LEFTY1, TMEM140, OMD, NAPRT, BEST2, AP5Z1, LYSMD2, CCDC33, CARNS1, FHL2, WDR18, TMEM135, DDX4, CAMK2G,
TRAPPC1, TCF23, COX16, GCGR, SPATA19, CCNB2, YPEL5, GSTA3, TSLIG3A, NSL1, HORMAD2, MTHFD2, ACOT1, PSMD10, MS4A5, PRELID3A, SMIM19, RAB2B, TTC23, EFR3A, CCR1, INSM2, C8A, MICU1, SGCA,
DACT2, L3MBTL4, CFL1, FAF1, SLC7A14, F9, DOK4, LRRC8E, HTRA4, C1orf56, C8orf82, DEPDC1, RAX, MOB3C, MFAP5, PHOSPHO1, MPO, ADRB2, PXN, GFRA4, EXOSC1, SAMD15, C1QBP, GDF7, RASL12,
CSRNP1, GNAZ, LSM4, HOXD1, FBXO2, PLA2G2D, KLHL27, SLC16A14, DPPA5, HSPB2, CELA2A, NCCRP1, INAVA, TMEM178A, SAMD4B, PTGIR, ZBTB48, EFNA3, MFSD6L, FBXW5, ZNF672, ANKLE1, CCKBR, GRXCR2, ZNF24,
DHX38, PDZK1IP1, UBA1, SLC45A3, MCEMP1, ING4, LIFR, CAMP, ASB12, ROMO1, CENPQ, CHAD, FAM78A, CCDC14, TSSC4, CYP27B1, NEK2, EGLN3, CPN2, LRRN4CL, TBP, ZIK1, COMMD1, RNF157, AGTR1,
ARPP19, CAD, MRE11, NIFK, CSTPP1, NLRP12, IGF2BP3, WDR70, TMEM218, SYNE4, SMARCC1, SSBP2, STAB2, HTR3B, ARFRP1, PTPMT1, PPP1R14B, C8orf58, ACTA1, C2CD3, BRICD5, NDUFA8, SLC19A2, FAAP24, KRT4,
MSH5, POMT1, KRT7, AGMAT, DHH, C8orf33, OR10P1, INTS6L, MTF1, IRAK1, DCAF17, UBAC1, PRR14L, LIN28A, HNF1B, MFSD8, SPMIP5, NQO2, ZC3HC1, SIAH3, ZNF567, ABLIM2, LYSMD1, ATP2A3, RNF139,
ADCY3, MPPE1, POP7, TOMM70, TAF7L, ANO9, PTGER3, LRCH4, PKIG, ARHGAP15, ELMOD1, ZG16, UGP2, RUBCNL, PADI3, TNFRSF12A, METTL24, SYCN, PINX1, IKZF5, LGALS4, RUNDC1, IPO11, MFSD2B, KCNAB3,
HMOX2, ZFAT, ACTL7A, DPF2, APOB, DSE, EVC2, APAF1, PNKD, RNF19A, ATP6V1B1, CRY1, CD8A, CDX4, TBC1D12, LARP7, BACH2, SKIC3, GALNT4, S100A14, CLN8, ST6GALNAC6, CBY2, OR51T1, HLCS,
LCN8, HSPA14, SF3B3, LCK, ZFAND1, MELK, SLC28A2, ACTRT2, THAP12, GPR141, BOLL, CHST15, PLA2G2C, TEN1, DELE1, CLEC16A, DUOXA2, DHX34, CSNK1D, ZBTB39, IRAK4, SLC26A6, SVIP, OTOA, NRAP,
LCLAT1, CRP, FBXO27, OAZ2, MMP19, MYBL2, APOA4, IL9R, CDKN2A, NEIL3, TNFSF12, MCM5, CPLX1, TNNT3, SOCS5, NOL8, BBLN, TIGD5, GPR21, EDN2, CASP14, CRHR1, IKBIP, STN1, SMCR8,
RYR2, DFFA, ZNF282, ECM1, ENTPD7, MYADML2, TMC5, APOC4, APOA2, PHTF1, CHCHD6, RWDD4, SYAP1, RNF19B, CMTM3, ADRA1A, B4GALT2, MLEC, RARA, NR4A2, NUMA1, CEP72, YJU2B, GRIA3, PLEKHO1,
TRA2A, PPP1R14D, TMEM52B, DEPP1, TTLL4, DNAJB14, HMG20B, CFAP119, NUBP1, HAO1, AFDN, PGR, SSTR3, NUDT9, HES6, SPMIP3, OTUD6B, DTX3L, KLHDC1, TAOK3, RNF170, CCDC12, TIPE2, INTS7, RORC,
CIDEC, CLEC12B, NUMB, GPR174, C16orf86, ARID4B, ANXA10, NR4A1, VPS37B, TLX3, OR51A7, PPA1, PFKFB3, NDUFV1, PGM5, ITIH4, BCO1, DMRT1, MFAP1, LDOC1, SLITRK5, TRIM6, SLC7A2, LAMP5, NR6A1,
PGAP6, OR10S1, MAPRE1, MIEN1, HOXC8, NEUROD2, FIGNL1, COL14A1, ATP2B2, MYB, MS4A1, SCFD2, STARD5, ACTC1, TFEC, MSRB2, KCNC4, USH1C, DAPK2, YRDC, HSD17B1, HOXC5, RTN2, SRGAP3, MAX,
SF3B4, EGLN2, BLNK, UNC5A, UNC13C, PTCD3, ADAMTSL5, TFAP2A, RAB39A, TSSK1B, KCNA3, BRI3, SOAT2, MCTS1, POP5
